Disease: macrocephaly-autism syndrome
Species: Homo sapiens
Database: Alliance of Genome Resources disease annotations
Description: A syndrome characterized by macrocephaly, facial phenotypes including square outline with frontal bossing, 'dished-out' midface, biparietal narrowing, and long philtrum, developmental delay and autism that has material basis in heterozygous mutation in the PTEN gene on chromosome 10q23.
Identifier: DOID:0060867
Synonyms: autism spectrum disorder (ASD) with macrocephaly; autism spectrum disorder and macrocephaly; macrocephaly-intellectual disability-autism syndrome
Parent terms: is a autosomal dominant disease; is a autistic disorder; is a syndrome; is a Facies; is a Macrocephaly
Evidence codes: IAGP association of genotype and phenotype; IEA electronic annotation

Associated genes (1):
- PTEN (phosphatase and tensin homolog): implicated via orthology, IEA based on Pten (Mmu) | implicated, IAGP; IAGP PMID:15805158
